Relations of Homo sapiens SERPINB7 in MSigDB transcription factor motif sets, through Pathway Commons

SERPINB7 has its expression controlled by JUN; MEF2A; MYOD1; PAX4; VSX1.